Organism: Homo sapiens
Source: Probes & Drugs

Targets (7):
- GAA (alpha glucosidase): biochemical pActivity 5.2
- KMT2A (lysine methyltransferase 2A): biochemical pActivity 4.55
- MAOA (monoamine oxidase A): cellular pActivity 5.75
- MAOB (monoamine oxidase B): cellular pActivity 5.51
- MAPT (microtubule associated protein tau): biochemical pActivity 4.82
- MEN1 (menin 1): biochemical pActivity 4.55
- RORC (RAR related orphan receptor C): biochemical pActivity 4.7

Compound: PD229533
